Organism: Homo sapiens
Source: miEAA, miRTarBase mature

microRNAs (71):
hsa-miR-3654 hsa-miR-4659b-5p hsa-miR-606 hsa-let-7i-5p hsa-miR-4659a-5p hsa-let-7c-5p hsa-let-7f-5p hsa-miR-4678 hsa-miR-302c-3p hsa-miR-4301 hsa-miR-6504-3p hsa-miR-331-5p hsa-miR-449b-3p hsa-miR-4662a-5p hsa-miR-1303 hsa-miR-454-5p hsa-miR-197-3p hsa-miR-4677-3p hsa-miR-520c-3p hsa-let-7a-5p hsa-miR-302d-3p hsa-miR-4776-3p hsa-miR-6888-3p hsa-miR-4638-3p hsa-miR-339-5p
hsa-miR-4458 hsa-miR-7151-3p hsa-let-7b-5p hsa-miR-6762-3p hsa-miR-483-5p hsa-miR-302a-3p hsa-miR-6832-5p hsa-miR-3159 hsa-miR-520a-3p hsa-miR-6895-3p hsa-miR-4316 hsa-miR-520b-3p hsa-miR-1-3p hsa-let-7g-5p hsa-let-7d-5p hsa-miR-3190-5p hsa-miR-5687 hsa-miR-6757-3p hsa-miR-202-3p hsa-miR-6793-3p hsa-miR-6070 hsa-miR-4500 hsa-miR-3117-5p hsa-miR-193b-5p hsa-let-7e-5p
hsa-miR-4438 hsa-miR-6777-3p hsa-miR-302e hsa-miR-1294 hsa-miR-373-3p hsa-miR-411-5p hsa-miR-3120-5p hsa-miR-98-5p hsa-miR-6883-3p hsa-miR-520e-3p hsa-miR-4435 hsa-miR-4755-3p hsa-miR-372-3p hsa-miR-6845-3p hsa-miR-5590-5p hsa-miR-642b-5p hsa-miR-5580-5p hsa-miR-619-5p hsa-miR-520d-3p hsa-miR-30c-5p hsa-miR-302b-3p

microRNA set: IPO9
